# Orf virus ORF110 EEV glycoprotein

Organism: Homo sapiens
Source: Enrichr library Virus-Host PPI P-HIPSTer 2020
Set type: human proteins that interact, or are predicted to interact, with a virus or viral protein
Resource: http://phipster.org/

Genes (73):
FN1, ASGR1, PSMD4, CLEC4A, CLEC4E, VCAN, SFTPA2, SRC, CLEC17A, GRB2, KLRF2, KLRC2, KLRB1, CCL16, CCL4L1, CLEC5A, LY75, B2M, PKD1L2, REG4, PKD1L3, DGCR2, ASGR2, HLA-B, KLRF1,
CLEC4F, CLEC4G, CD207, CLEC12B, MRC2, CLEC6A, CLEC12A, STAT1, CLEC2A, COLEC11, CLEC11A, ATM, CLEC10A, NCAN, PRG2, CLEC2D, HLA-C, STAT3, PKD1, CLEC9A, CD248, CLEC3A, REG1B, CCL8, CD69,
KLRC1, CLEC2L, COLEC10, CLEC14A, KLRG2, KLRG1, CLEC1A, CCL5, CLEC7A, OLR1, CCL3L1, LILRB1, KLRC3, CLEC1B, CLEC4C, BAG3, PLA2R1, CD302, MRC1, CLEC4D, REG3G, VCAM1, BCAN
